# ABplapppap

Organism: Caenorhabditis elegans
Source: WormBase anatomy annotations

embryonic cell

Genes expressed here (6):
- egl-18 (Putative transcription factor egl-18): WBPaper00004833
- elt-6 (Transcription factor elt-6): WBPaper00040986; WBPaper00004833
- hcp-3 (Histone H3-like centromeric protein hcp-3): uncertain, WBPaper00005281
- hlh-14 (Helix-loop-helix protein 14): WBPaper00006354
- myrf-2 (Myelin regulatory factor homolog 2, N-terminal): WBPaper00040986
- ten-1 (EGF-like domain-containing protein;Teneurin-1;Tox-GHH domain-containing protein): WBPaper00025239

Identifier: WBbt:0006434
Parent terms: is a embryonic cell
